Set: TG(18:3(9Z,12Z,15Z)/18:4(6Z,9Z,12Z,15Z)/20:4(8Z,11Z,14Z,17Z))
Species: Homo sapiens
Database: Harmonizome dataset HMDB Metabolites of Enzymes
Link: http://www.hmdb.ca/metabolites/HMDB55318
Set type: metabolite
Association: protein-metabolite associations by manual literature curation
Measurement: association by literature curation

Genes (34):
PNLIPRP1, CETP, MOGAT1, P4HB, PNLIPRP2, APOA5, MOGAT2, CPT2, SLC27A1, LIPF, PNPLA4, APOC3, MGLL, PLB1, CEL, PNLIP, DGAT1, LIPG, LIPA, LIPC, APOA1, CES1, LIPE, CPT1A, MTTP,
CPT1B, APOE, PNPLA3, APOB, DGAT2, MOGAT3, APOA4, LPL, CD36
